Central memory T cell, Peripheral blood
Homo sapiens, CellMarker 2.0

Cell Ontology: CL:0000813
Papers: Accumulation of effector memory CD8+ T cells in nasal polyps. American journal of rhinology & allergy 2013 (PMID 24119592) | Flow Cytometric-Based Analysis of Defects in Lymphocyte Differentiation and Function Due to Inborn Errors of Immunity. Frontiers in immunology 2019 (PMID 31552044) | Beta cell-specific CD8 T cells maintain stem cell memory-associated epigenetic programs during type 1 diabetes +. Nature immunology 2020 (PMID 32231298) | Tem are most often classified as CD62LloCCR7lo and Tcm as CD62LhiCCR7hi (1, 3, 31). Proceedings of the National Academy of Sciences of the United States of America 2020 (PMID 32978300) | Single-Cell Transcriptomics Reveals Peripheral Immune Responses in Anti-Synthetase Syndrome-Associated Interstitial Lung Disease. Frontiers in immunology 2022 (PMID 35250976)
Tissue: Peripheral blood
Condition: normal

Marker genes (11):
- CD3D (CD3 delta subunit of T-cell receptor complex): experiment (PMID 35250976)
- CCR7 (C-C motif chemokine receptor 7): experiment (PMID 31552044, 32231298, 32978300, 35250976)
- SELL (selectin L): reported as CD62L; experiment (PMID 24119592)
- GZMA (granzyme A): experiment (PMID 35250976)
- CD4 (CD4 molecule): experiment (PMID 24119592)
- CD3: experiment (PMID 31552044)
- CD8A (CD8 subunit alpha): reported as CD8; experiment (PMID 24119592, 31552044, 32231298)
- S100A4 (S100 calcium binding protein A4): experiment (PMID 35250976)
- CD45RO: experiment (PMID 32231298, 32978300)
- CD27 (CD27 molecule): experiment (PMID 24119592)
- CD45RA: experiment (PMID 24119592)
